# pseudoachondroplasia

Organism: Drosophila melanogaster
Source: Alliance of Genome Resources disease annotations
Evidence codes: IEA electronic annotation

An osteochondrodysplasia that has material basis in mutations in the COMP gene which results in short limb dwarfism.

Associated genes (1):
- Tsp (Thrombospondin): implicated via orthology, IEA based on COMP (Hsa), Comp (Mmu)

Identifier: DOID:0080047
Synonyms: PSACH; pseudoachondroplastic dysplasia; pseudoachondroplastic spondyloepiphyseal dysplasia; pseudoachondroplastic spondyloepiphyseal dysplasia syndrome
Parent terms: is a autosomal dominant disease; is a osteochondrodysplasia; is a achondroplasia
